# Pcnp

Organism: Mus musculus
Source: miEAA, miRTarBase mature

microRNAs (3):
mmu-miR-129-5p, mmu-miR-703, mmu-miR-742-3p
